Cerebral cavernous malformation
Homo sapiens, Human Phenotype Ontology gene annotations

A cerebral cavernous malformation (also known as cavernoma, cavernous angioma, cavernous hemangioma) is a collection of structurally abnormal slow-flow capillaries predominantly in the central nervous system. These are multiple mulberry-like distended caverns of dilated thin-walled capillaries without the normal intervening brain parenchymal architecture. Often, individual cavernomas are surrounded by hemosiderin representing remote oozing due to the abnormal capillaries.

Identifier: HP:0033522
Parent terms: is a Cavernous hemangioma; is a Abnormal cerebral vascular morphology

Genes with this phenotype in their diseases (6):
- ATP2B1 (ATPase plasma membrane Ca2+ transporting 1): intellectual developmental disorder, autosomal dominant 66 (OMIM:619910, 1/12)
- CCM2 (CCM2 scaffold protein): Familial cerebral cavernous malformation (ORPHA:221061, obligate); cerebral cavernous malformation 1 (OMIM:116860); cerebral cavernous malformation 2 (OMIM:603284, 3/3)
- KRIT1 (KRIT1 ankyrin repeat containing): Familial cerebral cavernous malformation (ORPHA:221061, obligate); cerebral cavernous malformation 1 (OMIM:116860)
- MAP3K3 (mitogen-activated protein kinase kinase kinase 3): cerebral cavernous malformations 5 (OMIM:621032, 43/43)
- PDCD10 (programmed cell death 10): Familial cerebral cavernous malformation (ORPHA:221061, obligate); cerebral cavernous malformation 1 (OMIM:116860); cerebral cavernous malformation 3 (OMIM:603285)
- PIK3CA (phosphatidylinositol-4,5-bisphosphate 3-kinase catalytic subunit alpha): cerebral cavernous malformation 4 (OMIM:619538); Familial cerebral cavernous malformation (ORPHA:221061, obligate)
